microRNA set: positive regulation of appetite (GO:0032100)
Species: Mus musculus
Database: miEAA, GO Annotations indirect mature

microRNAs (8):
mmu-miR-124-3p, mmu-miR-29a-3p, mmu-miR-29b-3p, mmu-miR-339-3p, mmu-miR-466d-5p, mmu-miR-466i-5p, mmu-miR-466k, mmu-miR-466l-5p
